GRK3 (G protein-coupled receptor kinase 3)
Homo sapiens, KEA3, HIPPIE library

Content: binding partners from HIPPIE

Interacting proteins (24):
- ADRB2 (adrenoceptor beta 2)
- AGTR1 (angiotensin II receptor type 1)
- BDKRB2 (bradykinin receptor B2)
- CCR1 (C-C motif chemokine receptor 1)
- CCR10 (C-C motif chemokine receptor 10)
- CCR2 (C-C motif chemokine receptor 2)
- CCR3 (C-C motif chemokine receptor 3)
- CCR4 (C-C motif chemokine receptor 4)
- CCR5 (C-C motif chemokine receptor 5)
- CCR7 (C-C motif chemokine receptor 7)
- CCR9 (C-C motif chemokine receptor 9)
- CXCR4 (C-X-C motif chemokine receptor 4)
- CXCR6 (C-X-C motif chemokine receptor 6)
- F2R (coagulation factor II thrombin receptor)
- GIT1 (GIT ArfGAP 1)
- GNAQ (G protein subunit alpha q)
- GRK2 (G protein-coupled receptor kinase 2)
- H1-5 (H1.5 linker histone, cluster member)
- HNRNPL (heterogeneous nuclear ribonucleoprotein L)
- HSP90AA1 (heat shock protein 90 alpha family class A member 1)
- HSPB1 (heat shock protein family B (small) member 1)
- NTRK1 (neurotrophic receptor tyrosine kinase 1)
- OPRM1 (opioid receptor mu 1)
- PTCH1 (patched 1)
